Organism: Homo sapiens
Source: ChEA3 tissue library, cervix
Content: genes co-expressed with the factor in samples of this tissue

Co-expressed genes (300):
PKN2, EFCAB7, MTF2, PRKD3, PANK3, MYSM1, ZC3H11A, DCAF4L2, RP13-492C18.2, RAVER2, SYDE2, LPGAT1, PHIP, PLK2, ROCK2, TRMT13, CFHR4, KITLG, PTAR1, DMXL1, PDE4D, ATP5F1AP10, ABCD3, ZNF680, IGHVIII-44,
RP11-384B12.3, PTPN4, USP33, PRKAA2, SENP6, SSX2IP, KLHL11, TLCD4-RWDD3, ITGB3BP, LTN1, NANOGP6, WDR43, ZNF644, POTEF, ARHGAP21, RHOT1, SRGAP2C, TEX15, SUCLA2P3, ZGRF1, RP11-474D14.2, EEF1AKMT2, RP4-714D9.4, RLIM, ZRANB2,
PPP4R3B, YOD1, RBAK, LRRC58, RP3-405J10.5, TASOR, PAXBP1, FHIP2A, FBXO9, VPS54, CACUL1, ATL2, FRG1GP, ZNF451, USP25, LIN54, USP1, MKLN1, VCPIP1, ZFAND1, LRP6, CCDC54, GOLGA4, RHEBP1, RP11-477E3.2,
NFIA, ZNF148, ZMYM2, LRRC40, RP11-673D15.8, SASS6, XPO4, FAM217A, FUBP1, THOC1, MTX3, SMIM13, BRWD1, RBM26, DENND11, PTCD3, ZNF749, ZBTB33, MPHOSPH9, TASOR2, SRSF11, NR2C1, RP11-30H9.1, FAM185BP, CEP57,
RIMBP3C, SLF1, RABGGTB, USP45, YTHDC2, WWC2, RANBP3L, ZNF207, TLCD4, GLMN, ZNF326, DNA2, TRIM33, RABEP1, ZXDA, CENPF, STK26, NUFIP2, RP11-536L3.4, CEP120, FAM199X, TAS2R64P, RANBP2, RP11-384B12.2, DNM1L,
MTRF1, TDRD3, CEP290, TOR1AIP2, TPP2, EXO1, ZXDB, TPD52L1, SKIC3, TAS2R43, HNRNPDL, RP11-568G11.4, SNRPGP4, RO60, PLCL2, PMS2P3, FBXO22, RANBP6, PRELID3B, DDX20, U2SURP, PDS5A, CHML, TUBE1, SUZ12,
CBR4, PDZD8, GCFC2, SLC4A7, HAUS6, MPP7, BBX, AMD1, LIN9, SPAST, MTERF2, RP3-408N23.4, SMAD5, TPR, PTPDC1, VIRMA, RP11-631M21.7, RP11-777F6.3, ZNF678, ZNF37A, ANKRD26, LUC7L2, ALG9, PRPF39, TTC21B,
AGL, HLTF, RP11-192M23.1, RGPD8, AGTPBP1, NAE1, MIB1, LIFR, NSMCE4A, SNX13, RP4-675G8.3, CEP97, CSPP1, ELK4, AC006130.4, RP5-862P8.2, DEPDC1, RP11-19N8.6, MAT2A, ANKRD13C, RP11-480G7.2, TCERG1, COPB1, ZNF121, PRPF40A,
APC, FAM76B, LANCL1, PURA, ABCG2, MAGI3, UCHL5, OR1F12P, ZNF831, GPSM2, CLHC1, MAN1A2, TBL1XR1, METTL8P1, ETAA1, SFMBT1, UHMK1, NKTR, CTAGE15, JMY, MYBL1, AP000705.8, FAM185A, ASB14, USP34,
PHF3, NTAN1P2, MAGEB2, SLC35A3, USP47, PDE7A, FAR1, RBM12B, FEM1B, MRE11, HNRNPH1, ATAD5, PLEKHA8, CHUK, SAMD8, RP13-492C18.1, AC091492.2, KLHL31, KIF21A, DIS3, TENT2, PAIP1P1, AC013267.1, TM2D1, SOCS6,
LUC7L3, KHDC4, KLHL15, SNRNP48, PTP4A2, TEX56P, SNAP25, USP24, RMND5A, ZBED5, GGTA2P, RPL31P50, CDYL2, POLG2, TMEM170B, SUV39H2, ADAT2, RIMKLBP2, MFSD8, MORF4L1P4, XRCC2, SMIM18, CDC7, RP11-241F15.1, GOLGB1,
RB1CC1, CCSAP, EIF2S3, RPS20P4, PMS2, TIA1, RP4-635A23.3, KIF20B, ZMAT3, HMGB1P7, FASTKD1, PNISR, ZNF594, ZFYVE9, REV1, PPM1H, BMI1, GTF2H2C_2, CCNJP2, URI1, RNF169, RAD51AP1, SPDYA, VWA8, SH3GL2

Transcription factor: ZZZ3 (zinc finger ZZ-type containing 3)
